Organism: Homo sapiens
Source: GeneSigDB
Tissue: Colon
Study organism: Human
Platform: affy_U133Plus2
Source paper: PMID 19356222, SuppTable41

Genes (14):
- ALOX15B (arachidonate 15-lipoxygenase type B)
- COL3A1 (collagen type III alpha 1 chain)
- EDF1 (endothelial differentiation related factor 1)
- FGF13 (fibroblast growth factor 13)
- GPD1L (glycerol-3-phosphate dehydrogenase 1 like)
- HOMER3 (homer scaffold protein 3)
- KCTD12 (potassium channel tetramerization domain containing 12)
- MRPL45 (mitochondrial ribosomal protein L45)
- NBEAL2 (neurobeachin like 2)
- PLA2G2A (phospholipase A2 group IIA)
- SEMA4G (semaphorin 4G)
- SFRP4 (secreted frizzled related protein 4)
- SMYD5 (SMYD family member 5)
- VCAN (versican)

Signature: Colon_Daemen09_14genes
SuppTable 4 GRADE: 6 genes and 8 CNVs selected by MG 1 M=microarray data; G=genomic data; 2 number of occurrences of the gene/CNV in the 55 LOO iterations; 3 up/down-regulation in high-grade w.r.t. low-grade
